Organism: Homo sapiens
Source: miEAA, GO Annotations indirect mature (part 2 of 2)

microRNAs, continued:
hsa-miR-548n, hsa-miR-5584-3p, hsa-miR-876-5p, hsa-miR-4649-5p, hsa-miR-4251, hsa-miR-34c-5p, hsa-miR-4746-3p, hsa-miR-1273h-3p, hsa-miR-10a-3p, hsa-miR-552-3p, hsa-miR-3977, hsa-miR-3188, hsa-miR-32-5p, hsa-miR-363-3p, hsa-miR-1289, hsa-miR-4253, hsa-miR-6755-5p, hsa-miR-200c-3p, hsa-miR-4263, hsa-miR-3145-5p, hsa-miR-3619-3p, hsa-miR-6722-3p, hsa-miR-6814-3p, hsa-miR-4477b, hsa-miR-4709-5p,
hsa-miR-890, hsa-miR-548y, hsa-miR-6734-3p, hsa-miR-4516, hsa-miR-4689, hsa-miR-6512-5p, hsa-miR-4524b-5p, hsa-miR-2054, hsa-miR-4671-5p, hsa-miR-4685-5p, hsa-miR-1185-1-3p, hsa-miR-6787-5p, hsa-miR-548aw, hsa-miR-548an, hsa-miR-3146, hsa-miR-141-3p, hsa-miR-4266, hsa-miR-4497, hsa-miR-6089, hsa-miR-3145-3p, hsa-miR-182-3p, hsa-miR-515-3p, hsa-miR-3937, hsa-miR-382-3p, hsa-miR-24-3p,
hsa-miR-708-3p, hsa-miR-764, hsa-miR-137-3p, hsa-miR-3197, hsa-miR-1301-3p, hsa-miR-23c, hsa-miR-3190-5p, hsa-miR-15a-5p, hsa-miR-3194-3p, hsa-miR-583, hsa-miR-6813-5p, hsa-miR-3658, hsa-miR-299-5p, hsa-miR-6891-3p, hsa-miR-203a-5p, hsa-miR-548ad-3p, hsa-miR-6865-5p, hsa-miR-7854-3p, hsa-miR-4472, hsa-miR-19a-3p, hsa-miR-4717-5p, hsa-miR-4272, hsa-miR-514b-3p, hsa-miR-7154-5p, hsa-miR-4668-5p,
hsa-miR-510-3p, hsa-miR-4518, hsa-miR-3184-3p, hsa-let-7f-5p, hsa-miR-345-5p, hsa-miR-191-3p, hsa-miR-153-5p, hsa-miR-3156-3p, hsa-miR-379-5p, hsa-miR-3646, hsa-miR-3606-3p, hsa-miR-3929, hsa-miR-6499-5p, hsa-miR-1468-5p, hsa-miR-4256, hsa-miR-1283, hsa-miR-1825, hsa-miR-6506-5p, hsa-miR-6771-3p, hsa-miR-6859-5p, hsa-miR-4684-3p, hsa-miR-4801, hsa-miR-3944-5p, hsa-miR-3160-3p, hsa-miR-3664-5p,
hsa-miR-449a, hsa-miR-595, hsa-miR-19b-2-5p, hsa-miR-519c-3p, hsa-miR-1253, hsa-miR-4770, hsa-miR-3611, hsa-miR-589-3p, hsa-miR-1295b-3p, hsa-miR-3675-3p, hsa-miR-664b-3p, hsa-miR-1912-3p, hsa-miR-6504-3p, hsa-miR-4665-5p, hsa-miR-505-3p, hsa-miR-7110-5p, hsa-miR-6802-3p, hsa-miR-127-5p, hsa-miR-3671, hsa-miR-4319, hsa-miR-495-3p, hsa-miR-6751-3p, hsa-miR-4639-3p, hsa-miR-4302, hsa-miR-1267,
hsa-miR-6777-3p, hsa-miR-155-5p, hsa-miR-6819-3p, hsa-miR-4794, hsa-miR-549a-3p, hsa-miR-193a-3p, hsa-miR-635, hsa-miR-6853-5p, hsa-miR-939-5p, hsa-miR-617, hsa-miR-519b-5p, hsa-miR-6127, hsa-miR-3159, hsa-miR-1278, hsa-miR-6509-3p, hsa-miR-197-3p, hsa-miR-6789-5p, hsa-miR-3183, hsa-miR-582-5p, hsa-miR-4670-3p, hsa-miR-134-5p, hsa-miR-142-5p, hsa-miR-1972, hsa-miR-4650-5p, hsa-miR-520b-3p,
hsa-miR-4701-3p, hsa-miR-6768-3p, hsa-miR-1238-5p, hsa-miR-4503, hsa-miR-4258, hsa-miR-4441, hsa-miR-6822-5p, hsa-miR-342-3p, hsa-miR-3615, hsa-miR-3162-5p, hsa-miR-6499-3p, hsa-miR-622, hsa-miR-24-1-5p, hsa-miR-608, hsa-miR-4640-3p, hsa-miR-1226-3p, hsa-miR-6790-5p, hsa-miR-4444, hsa-miR-4273, hsa-miR-548bb-3p, hsa-miR-3677-5p, hsa-miR-3154, hsa-miR-6875-5p, hsa-miR-3649, hsa-miR-675-5p,
hsa-miR-1909-5p, hsa-miR-922, hsa-miR-6807-5p, hsa-miR-374b-3p, hsa-miR-4509, hsa-miR-149-5p, hsa-miR-4474-5p, hsa-miR-630, hsa-miR-365a-3p, hsa-miR-1343-5p, hsa-miR-25-3p, hsa-miR-6810-5p, hsa-miR-3934-5p, hsa-miR-6771-5p, hsa-miR-7109-5p, hsa-miR-1908-5p, hsa-miR-610, hsa-miR-527, hsa-miR-4684-5p, hsa-miR-1260b, hsa-miR-125a-3p, hsa-miR-758-5p, hsa-miR-4762-3p, hsa-miR-3529-5p, hsa-miR-454-5p,
hsa-miR-2682-5p, hsa-miR-27a-3p, hsa-let-7f-2-3p, hsa-miR-142-3p, hsa-miR-148b-5p, hsa-miR-199b-3p, hsa-miR-629-3p, hsa-miR-6813-3p, hsa-miR-3121-5p, hsa-miR-1225-3p, hsa-miR-761, hsa-miR-5191, hsa-miR-4286, hsa-miR-499b-3p, hsa-miR-646, hsa-miR-2682-3p, hsa-miR-4436b-5p, hsa-miR-4697-5p, hsa-miR-7-1-3p, hsa-miR-4675, hsa-miR-627-5p, hsa-miR-4793-3p, hsa-miR-6886-5p, hsa-miR-3680-3p, hsa-miR-577,
hsa-miR-1297, hsa-miR-6070, hsa-miR-616-5p, hsa-miR-7159-3p, hsa-miR-4668-3p, hsa-miR-3684, hsa-miR-29a-3p, hsa-miR-31-5p, hsa-miR-4519, hsa-miR-1227-3p, hsa-miR-548d-5p, hsa-miR-6746-3p, hsa-miR-5590-5p, hsa-miR-556-3p, hsa-miR-5589-5p, hsa-miR-511-5p, hsa-miR-708-5p, hsa-miR-4437, hsa-miR-6868-3p, hsa-miR-18a-5p, hsa-miR-581, hsa-miR-1304-5p, hsa-miR-1193, hsa-miR-6839-3p, hsa-miR-371b-5p,
hsa-miR-525-5p, hsa-miR-7107-5p, hsa-miR-548aa, hsa-miR-4298, hsa-let-7a-2-3p, hsa-miR-5689, hsa-miR-106a-5p, hsa-miR-668-3p, hsa-miR-5680, hsa-miR-6770-5p, hsa-miR-548l, hsa-miR-6729-5p, hsa-miR-2276-3p, hsa-miR-1248, hsa-miR-128-1-5p, hsa-miR-6857-5p, hsa-miR-6783-5p, hsa-miR-4463, hsa-miR-891a-3p, hsa-miR-6847-3p, hsa-miR-659-5p, hsa-miR-3161, hsa-miR-5586-5p, hsa-miR-6848-3p, hsa-miR-302b-5p,
hsa-miR-29b-2-5p, hsa-miR-2681-5p, hsa-miR-433-3p, hsa-miR-199a-3p, hsa-miR-7114-5p, hsa-miR-3622a-3p, hsa-miR-6889-3p, hsa-miR-647, hsa-let-7a-3p, hsa-miR-548az-3p, hsa-miR-5693, hsa-miR-4467, hsa-miR-3152-5p, hsa-miR-7161-5p, hsa-miR-432-5p, hsa-miR-6879-3p, hsa-miR-760, hsa-miR-1827, hsa-miR-1915-3p, hsa-miR-3149, hsa-miR-23b-5p, hsa-miR-3064-3p, hsa-miR-1281, hsa-miR-634, hsa-miR-766-5p,
hsa-miR-4305, hsa-miR-942-5p, hsa-miR-4289, hsa-miR-3680-5p, hsa-miR-3919, hsa-miR-96-5p, hsa-miR-6792-5p, hsa-miR-5010-5p, hsa-miR-3202, hsa-miR-4769-3p, hsa-miR-3692-3p, hsa-miR-103a-3p, hsa-miR-664b-5p, hsa-miR-93-3p, hsa-miR-4768-3p, hsa-miR-329-5p, hsa-miR-6789-3p, hsa-miR-504-3p, hsa-miR-3142, hsa-miR-1914-3p, hsa-miR-28-3p, hsa-miR-5010-3p, hsa-miR-6849-3p, hsa-miR-1199-5p, hsa-miR-128-3p,
hsa-miR-384, hsa-miR-4721, hsa-miR-4423-5p, hsa-miR-4306, hsa-miR-188-3p, hsa-miR-5688, hsa-miR-497-5p, hsa-miR-193a-5p, hsa-miR-4431, hsa-miR-6884-3p, hsa-miR-6887-3p, hsa-miR-4726-5p, hsa-miR-376c-3p, hsa-miR-3924, hsa-miR-3178, hsa-miR-6890-5p, hsa-miR-6724-5p, hsa-miR-3654, hsa-miR-4667-3p, hsa-miR-4436a, hsa-miR-875-5p, hsa-miR-4464, hsa-miR-6077, hsa-miR-422a, hsa-miR-6776-5p,
hsa-miR-4662b, hsa-miR-15b-3p, hsa-miR-600, hsa-miR-95-3p, hsa-miR-4761-5p, hsa-miR-1343-3p, hsa-miR-519a-3p, hsa-miR-3121-3p, hsa-miR-449b-5p, hsa-miR-6501-5p, hsa-miR-589-5p, hsa-miR-4739, hsa-miR-6765-5p, hsa-miR-4729, hsa-miR-4691-3p, hsa-miR-532-3p, hsa-miR-3120-3p, hsa-miR-6787-3p, hsa-miR-3913-5p, hsa-miR-205-5p, hsa-miR-5007-3p, hsa-miR-6871-5p, hsa-miR-1247-3p, hsa-miR-4328, hsa-miR-3180-5p,
hsa-miR-3973, hsa-miR-1237-5p, hsa-miR-6803-5p, hsa-miR-1252-5p, hsa-miR-1-5p, hsa-miR-4268, hsa-miR-452-3p, hsa-miR-5186, hsa-miR-4709-3p, hsa-miR-6796-3p, hsa-miR-6783-3p, hsa-miR-122-5p, hsa-miR-5009-5p, hsa-miR-548au-3p, hsa-miR-4735-3p, hsa-miR-876-3p, hsa-miR-518d-5p, hsa-miR-372-3p, hsa-miR-4270, hsa-miR-143-5p, hsa-miR-4262, hsa-miR-6845-3p, hsa-miR-3157-3p, hsa-miR-620, hsa-miR-1224-5p,
hsa-miR-4438, hsa-miR-369-3p, hsa-miR-767-5p, hsa-miR-4797-3p, hsa-miR-4763-3p, hsa-miR-1269a, hsa-miR-513c-3p, hsa-miR-4254, hsa-miR-4316, hsa-miR-548b-5p, hsa-miR-132-3p, hsa-miR-4800-5p, hsa-miR-194-5p, hsa-miR-3174, hsa-miR-381-3p, hsa-miR-6737-5p, hsa-miR-4690-3p, hsa-miR-3682-3p, hsa-miR-515-5p, hsa-miR-561-5p, hsa-miR-711, hsa-miR-191-5p, hsa-miR-664a-3p, hsa-miR-548k, hsa-miR-6807-3p,
hsa-miR-5692c, hsa-miR-523-5p, hsa-miR-4690-5p, hsa-miR-17-3p, hsa-miR-7843-5p, hsa-miR-513a-3p, hsa-miR-4259, hsa-miR-4433a-5p, hsa-miR-1246, hsa-miR-6798-5p, hsa-miR-580-5p, hsa-miR-4687-5p, hsa-miR-656-5p, hsa-miR-4426, hsa-miR-1587, hsa-miR-449c-5p, hsa-miR-6854-5p, hsa-miR-654-5p, hsa-miR-4632-3p, hsa-miR-4326, hsa-miR-767-3p, hsa-miR-4707-5p, hsa-miR-765, hsa-let-7f-1-3p, hsa-miR-4722-3p,
hsa-miR-6895-5p, hsa-miR-6733-5p, hsa-miR-196b-5p, hsa-miR-4662a-5p, hsa-miR-6746-5p, hsa-miR-4652-3p, hsa-miR-665, hsa-miR-4756-3p, hsa-let-7b-5p, hsa-miR-1262, hsa-miR-4714-3p, hsa-miR-6742-5p, hsa-miR-4654, hsa-miR-3130-3p, hsa-miR-4732-3p, hsa-miR-6500-5p, hsa-let-7i-5p, hsa-miR-6510-3p, hsa-miR-8082, hsa-miR-4802-5p, hsa-miR-6849-5p, hsa-miR-6878-5p, hsa-miR-6794-5p, hsa-miR-125b-2-3p, hsa-miR-302a-3p,
hsa-miR-6888-5p, hsa-miR-4760-5p, hsa-miR-4708-3p, hsa-miR-7856-5p, hsa-miR-6738-3p, hsa-miR-3617-3p, hsa-miR-548as-5p, hsa-miR-487a-3p, hsa-miR-206, hsa-miR-4649-3p, hsa-miR-29b-1-5p, hsa-miR-6834-3p, hsa-miR-6892-3p, hsa-miR-744-3p, hsa-miR-650, hsa-miR-365b-3p, hsa-miR-103a-2-5p, hsa-miR-193b-5p, hsa-miR-92a-3p, hsa-miR-4533, hsa-miR-4802-3p, hsa-miR-4633-5p, hsa-miR-550a-3-5p, hsa-miR-378b, hsa-miR-4786-3p,
hsa-miR-2355-5p, hsa-miR-425-3p, hsa-miR-4688, hsa-miR-183-5p, hsa-miR-4658, hsa-let-7b-3p, hsa-miR-1236-5p, hsa-miR-4723-5p, hsa-miR-6889-5p, hsa-miR-2110, hsa-miR-518e-5p, hsa-miR-548ay-3p, hsa-miR-4789-3p, hsa-miR-3179, hsa-miR-208a-3p, hsa-miR-6763-5p, hsa-miR-642a-3p, hsa-miR-1322, hsa-miR-135b-5p, hsa-miR-5588-3p, hsa-miR-526a-5p, hsa-miR-3681-5p, hsa-miR-5586-3p, hsa-miR-144-3p, hsa-miR-612,
hsa-miR-6761-5p, hsa-miR-6773-5p, hsa-miR-5691, hsa-miR-6514-3p, hsa-miR-1287-3p, hsa-miR-4674, hsa-miR-4778-3p, hsa-miR-18a-3p, hsa-miR-1294, hsa-miR-202-5p, hsa-miR-3614-5p, hsa-miR-631, hsa-miR-542-3p, hsa-miR-6800-3p, hsa-miR-4724-3p, hsa-miR-145-5p, hsa-miR-4768-5p, hsa-miR-381-5p, hsa-miR-376a-5p, hsa-miR-320a-3p, hsa-miR-548ac, hsa-miR-3925-3p, hsa-miR-1273h-5p, hsa-miR-892c-3p, hsa-miR-4673,
hsa-miR-34a-5p, hsa-miR-1911-5p, hsa-miR-361-5p, hsa-miR-676-5p, hsa-miR-6822-3p, hsa-miR-592, hsa-miR-34b-5p, hsa-miR-4433b-3p, hsa-miR-208b-5p, hsa-miR-4737, hsa-miR-6815-5p, hsa-miR-138-5p, hsa-miR-8063, hsa-miR-3177-5p, hsa-miR-497-3p, hsa-miR-6742-3p, hsa-miR-6874-5p, hsa-miR-3612, hsa-miR-4705, hsa-miR-660-3p, hsa-miR-129-2-3p, hsa-miR-8073, hsa-miR-6833-5p, hsa-miR-3182, hsa-miR-4726-3p,
hsa-miR-219a-1-3p, hsa-miR-6892-5p, hsa-miR-3139, hsa-miR-106b-5p, hsa-miR-362-3p, hsa-miR-181a-2-3p, hsa-miR-548g-3p, hsa-miR-520g-5p, hsa-miR-548t-3p, hsa-miR-145-3p, hsa-miR-6835-3p, hsa-miR-1277-5p, hsa-miR-300, hsa-miR-188-5p, hsa-miR-516b-3p, hsa-miR-1231, hsa-miR-642b-3p, hsa-miR-579-3p, hsa-miR-6864-3p, hsa-miR-522-3p, hsa-miR-4745-5p, hsa-miR-4499, hsa-miR-7110-3p, hsa-miR-3614-3p, hsa-miR-4443,
hsa-miR-548ap-5p, hsa-miR-6798-3p, hsa-miR-3651, hsa-miR-4520-3p, hsa-miR-1296-3p, hsa-miR-2909, hsa-miR-19b-3p, hsa-miR-4747-5p, hsa-miR-1250-3p, hsa-miR-6882-3p, hsa-miR-6757-5p, hsa-miR-6781-5p, hsa-miR-597-5p, hsa-miR-1256, hsa-miR-514a-3p, hsa-miR-6090, hsa-miR-6882-5p, hsa-miR-216a-5p, hsa-miR-642a-5p, hsa-miR-373-3p, hsa-miR-4644, hsa-miR-92a-1-5p, hsa-miR-1287-5p, hsa-miR-548ae-5p, hsa-miR-1282,
hsa-miR-5692b, hsa-miR-1184, hsa-miR-182-5p, hsa-miR-6793-3p, hsa-miR-3691-5p, hsa-miR-378f, hsa-miR-7976, hsa-miR-6893-5p, hsa-miR-374c-3p, hsa-miR-4687-3p, hsa-miR-6811-3p, hsa-miR-8064, hsa-miR-8089, hsa-miR-648, hsa-miR-6829-3p, hsa-miR-4524a-3p, hsa-miR-8055, hsa-miR-1468-3p, hsa-miR-6793-5p, hsa-miR-6893-3p, hsa-miR-6507-5p, hsa-miR-129-5p, hsa-miR-4748, hsa-miR-130a-3p, hsa-miR-4647,
hsa-miR-8066, hsa-miR-379-3p, hsa-miR-328-5p, hsa-miR-371a-3p, hsa-miR-520c-3p, hsa-miR-26a-2-3p, hsa-miR-5197-3p, hsa-miR-552-5p, hsa-miR-4524a-5p, hsa-miR-513b-5p, hsa-miR-8070, hsa-miR-378d, hsa-miR-3918, hsa-miR-219b-3p, hsa-miR-4483, hsa-miR-5001-5p, hsa-miR-150-5p, hsa-miR-514a-5p, hsa-miR-23a-3p, hsa-miR-4496, hsa-miR-30c-2-3p, hsa-miR-3201, hsa-miR-4679, hsa-miR-5006-3p, hsa-miR-5187-3p,
hsa-miR-4774-5p, hsa-miR-4740-3p, hsa-miR-4664-5p, hsa-miR-153-3p, hsa-miR-548ap-3p, hsa-miR-8052, hsa-miR-25-5p, hsa-miR-940, hsa-miR-20a-5p, hsa-miR-3529-3p, hsa-miR-1303, hsa-miR-4700-5p, hsa-miR-192-3p, hsa-miR-129-1-3p, hsa-miR-6765-3p, hsa-miR-3622b-5p, hsa-miR-643, hsa-miR-378c, hsa-miR-6818-3p, hsa-miR-8059, hsa-miR-298, hsa-miR-1292-5p, hsa-miR-4520-5p, hsa-miR-128-2-5p, hsa-miR-5193,
hsa-miR-152-5p, hsa-miR-6503-5p, hsa-miR-548bb-5p, hsa-miR-190a-3p, hsa-miR-4753-3p, hsa-miR-4510, hsa-miR-302f, hsa-miR-6773-3p, hsa-miR-6753-5p, hsa-miR-640, hsa-miR-6745, hsa-miR-1200, hsa-miR-331-5p, hsa-miR-571, hsa-miR-1236-3p, hsa-miR-6759-3p, hsa-miR-510-5p, hsa-miR-6741-5p, hsa-miR-6850-5p, hsa-miR-382-5p, hsa-miR-744-5p, hsa-miR-6795-3p, hsa-miR-4295, hsa-miR-671-5p, hsa-miR-3686,
hsa-miR-4695-5p, hsa-miR-7706, hsa-miR-8079, hsa-miR-7515, hsa-miR-3674, hsa-miR-6819-5p, hsa-miR-136-5p, hsa-miR-4528, hsa-miR-5699-3p, hsa-miR-6513-3p, hsa-miR-4765, hsa-miR-548aj-3p, hsa-miR-301b-3p, hsa-miR-4703-3p, hsa-miR-1265, hsa-miR-4274, hsa-miR-4779, hsa-miR-19a-5p, hsa-miR-377-3p, hsa-miR-1234-3p, hsa-miR-603, hsa-miR-1271-3p, hsa-miR-1185-5p, hsa-miR-4311, hsa-miR-3187-3p,
hsa-miR-938, hsa-miR-887-5p, hsa-miR-6751-5p, hsa-miR-486-3p, hsa-miR-6791-3p, hsa-miR-3661, hsa-miR-1-3p, hsa-miR-4309, hsa-miR-146a-3p, hsa-miR-224-5p, hsa-miR-3186-5p, hsa-miR-8074, hsa-miR-6778-3p, hsa-miR-6727-3p, hsa-miR-6715a-3p, hsa-miR-4267, hsa-miR-6726-3p, hsa-miR-4261, hsa-miR-7843-3p, hsa-miR-6873-5p, hsa-miR-2355-3p, hsa-miR-3118, hsa-miR-504-5p, hsa-miR-523-3p, hsa-miR-4715-3p,
hsa-miR-3192-3p, hsa-miR-6800-5p, hsa-miR-3692-5p, hsa-miR-4446-3p, hsa-miR-5003-3p, hsa-miR-4271, hsa-miR-210-5p, hsa-miR-4645-5p, hsa-miR-6069, hsa-miR-4686, hsa-miR-3175, hsa-miR-548aq-3p, hsa-miR-4732-5p, hsa-miR-1182, hsa-miR-1288-5p, hsa-miR-4695-3p, hsa-miR-6872-3p, hsa-miR-6744-3p, hsa-miR-296-3p, hsa-miR-6747-3p, hsa-miR-494-3p, hsa-miR-6847-5p, hsa-miR-3689d, hsa-miR-2115-5p, hsa-miR-23b-3p,
hsa-miR-4425, hsa-miR-6808-3p, hsa-miR-4525, hsa-miR-637, hsa-miR-378g, hsa-miR-297, hsa-miR-4434, hsa-miR-4772-3p, hsa-miR-214-5p, hsa-miR-148a-3p, hsa-miR-520d-3p, hsa-miR-3143, hsa-miR-6866-3p, hsa-miR-3618, hsa-miR-6502-3p, hsa-miR-5100, hsa-miR-375-3p, hsa-miR-5189-3p, hsa-miR-1910-3p, hsa-miR-6851-3p, hsa-miR-506-5p, hsa-miR-6806-5p, hsa-miR-4473, hsa-miR-4772-5p, hsa-miR-193b-3p,
hsa-miR-8084, hsa-miR-3928-3p, hsa-miR-3158-5p, hsa-miR-4466, hsa-miR-7703, hsa-miR-7973, hsa-miR-5088-5p, hsa-miR-6830-3p, hsa-miR-3916, hsa-miR-3191-3p, hsa-miR-7848-3p, hsa-miR-4282, hsa-miR-4698, hsa-miR-548as-3p, hsa-miR-519d-3p, hsa-miR-7109-3p, hsa-miR-3173-3p, hsa-miR-20a-3p, hsa-miR-3160-5p, hsa-miR-4280, hsa-miR-483-3p, hsa-miR-4685-3p, hsa-miR-8485, hsa-miR-512-5p, hsa-miR-769-5p,
hsa-miR-6856-3p, hsa-miR-5196-3p, hsa-miR-6805-3p, hsa-miR-3124-3p, hsa-miR-615-3p, hsa-miR-5581-5p, hsa-miR-7151-5p, hsa-miR-2276-5p, hsa-miR-152-3p, hsa-miR-4731-5p, hsa-miR-6831-5p, hsa-miR-4291, hsa-miR-4742-5p, hsa-miR-3690, hsa-miR-4660, hsa-miR-215-3p, hsa-miR-548t-5p, hsa-miR-1237-3p, hsa-miR-619-3p, hsa-miR-1293, hsa-miR-548j-3p, hsa-miR-93-5p, hsa-miR-6885-3p, hsa-miR-7162-5p, hsa-miR-4710,
hsa-miR-6515-5p, hsa-miR-455-3p, hsa-miR-4666a-3p, hsa-miR-5004-3p, hsa-miR-5685, hsa-miR-3156-5p, hsa-miR-548ab, hsa-miR-1205, hsa-miR-493-3p, hsa-miR-758-3p, hsa-miR-6768-5p, hsa-miR-6774-5p, hsa-miR-6511b-5p, hsa-miR-19b-1-5p, hsa-miR-4731-3p, hsa-miR-302d-5p, hsa-miR-4769-5p, hsa-miR-8065, hsa-miR-4465, hsa-miR-889-5p, hsa-miR-7847-3p, hsa-miR-4470, hsa-miR-6826-3p, hsa-miR-6752-5p, hsa-miR-873-3p,
hsa-miR-605-3p, hsa-miR-7157-5p, hsa-miR-6780a-3p, hsa-miR-6728-3p, hsa-miR-8060, hsa-miR-621, hsa-miR-6128, hsa-miR-3148, hsa-miR-4699-3p, hsa-miR-6767-3p, hsa-miR-139-5p, hsa-miR-6132, hsa-miR-4294, hsa-miR-7156-5p, hsa-miR-6758-5p, hsa-miR-3666, hsa-miR-7846-3p, hsa-miR-5580-5p, hsa-miR-6130, hsa-miR-195-5p, hsa-miR-4477a, hsa-miR-374c-5p, hsa-miR-345-3p, hsa-miR-4682, hsa-miR-1245b-5p,
hsa-miR-6895-3p, hsa-miR-1180-3p, hsa-miR-219a-2-3p, hsa-miR-4448, hsa-miR-205-3p, hsa-miR-3605-5p, hsa-miR-6820-5p, hsa-miR-4712-3p, hsa-miR-1183, hsa-miR-4764-5p, hsa-miR-3151-5p, hsa-miR-548b-3p, hsa-miR-9500, hsa-miR-6812-3p, hsa-miR-24-2-5p, hsa-miR-6766-5p, hsa-miR-34b-3p, hsa-miR-217-5p, hsa-miR-6842-3p, hsa-miR-27b-3p, hsa-miR-5582-5p, hsa-miR-6124, hsa-miR-4716-3p, hsa-miR-33a-5p, hsa-miR-3616-5p,
hsa-miR-4663, hsa-miR-3130-5p, hsa-miR-4284, hsa-miR-543, hsa-miR-5189-5p, hsa-miR-3663-3p, hsa-miR-6772-3p, hsa-miR-6867-5p, hsa-miR-149-3p, hsa-miR-4633-3p, hsa-miR-3679-3p, hsa-miR-362-5p, hsa-miR-585-5p, hsa-miR-3620-5p, hsa-miR-4292, hsa-miR-6795-5p, hsa-miR-602, hsa-miR-6886-3p, hsa-miR-6850-3p, hsa-miR-221-3p, hsa-miR-6794-3p, hsa-miR-4646-5p, hsa-miR-186-3p, hsa-miR-2052, hsa-miR-2114-5p,
hsa-miR-6833-3p, hsa-miR-759, hsa-miR-3065-3p, hsa-miR-6880-5p, hsa-miR-4749-3p, hsa-miR-6837-3p, hsa-miR-3127-5p, hsa-miR-5698, hsa-miR-1264, hsa-miR-200a-3p, hsa-miR-5588-5p, hsa-miR-222-3p, hsa-miR-3155a, hsa-miR-6754-3p, hsa-miR-6812-5p, hsa-miR-6888-3p, hsa-miR-1233-3p, hsa-miR-642b-5p, hsa-miR-6840-3p, hsa-miR-520h, hsa-miR-141-5p, hsa-miR-1255a, hsa-miR-3667-3p, hsa-miR-4651, hsa-miR-6862-5p,
hsa-miR-937-5p, hsa-miR-4317, hsa-miR-503-3p, hsa-miR-548u, hsa-miR-6788-5p, hsa-miR-548ae-3p, hsa-miR-4757-5p, hsa-miR-3171, hsa-miR-6817-3p, hsa-miR-2467-3p, hsa-miR-6754-5p, hsa-miR-5090, hsa-miR-3150a-3p, hsa-miR-4481, hsa-miR-4652-5p, hsa-miR-491-3p, hsa-miR-6507-3p, hsa-miR-4696, hsa-miR-127-3p, hsa-miR-4676-3p, hsa-miR-454-3p, hsa-miR-7159-5p, hsa-miR-526b-5p, hsa-miR-367-5p, hsa-miR-6727-5p,
hsa-miR-658, hsa-miR-1295b-5p, hsa-miR-20b-5p, hsa-miR-518e-3p, hsa-miR-3678-3p, hsa-miR-548ar-3p, hsa-miR-4260, hsa-miR-5088-3p, hsa-miR-3191-5p, hsa-miR-6837-5p, hsa-miR-3672, hsa-miR-877-5p, hsa-miR-374b-5p, hsa-miR-5702, hsa-miR-4299, hsa-miR-6080

microRNA set: biological process (GO:0008150)
